# Acute erythroleukemia - M6b subtype

Organism: Homo sapiens
Source: DisGeNET, curated associations
Class: Disease or Syndrome

Associated genes (8):
- FLT3 (fms related receptor tyrosine kinase 3): score 0.30; CTD; 1 papers
- HOXB9 (homeobox B9): score 0.30; CTD; 1 papers
- KMT2A (lysine methyltransferase 2A): score 0.30; CTD; 1 papers
- NPM1 (nucleophosmin 1): score 0.30; CTD; 1 papers
- NUP98 (nucleoporin 98 and 96 precursor): score 0.30; CTD; 1 papers
- RB1 (RB transcriptional corepressor 1): score 0.30; CTD; 1 papers
- TP53 (tumor protein p53): score 0.30; CTD; 1 papers
- DDX41 (DEAD-box helicase 41): score 0.30; CTD; 1 papers

UMLS: C2930977
